# ankylosing

Organism: Homo sapiens
Source: Harmonizome dataset GeneRIF Biological Term Annotations
Set type: biological term
Association: gene-biological term associations from literature-supported statements describing functions of genes
Measurement: association by literature curation

Genes (142):
- IL2 (interleukin 2)
- TNFRSF1A (TNF receptor superfamily member 1A)
- HSPA5 (heat shock protein family A (Hsp70) member 5)
- TNFSF15 (TNF superfamily member 15)
- SVEP1 (sushi, von Willebrand factor type A, EGF and pentraxin domain containing 1)
- RGS1 (regulator of G protein signaling 1)
- ANTXR2 (ANTXR cell adhesion molecule 2)
- HLA-A (major histocompatibility complex, class I, A)
- TBKBP1 (TBK1 binding protein 1)
- IL1R2 (interleukin 1 receptor type 2)
- HSPA2 (heat shock protein family A (Hsp70) member 2)
- MIR21 (microRNA 21)
- MIR29A (microRNA 29a)
- IL17A (interleukin 17A)
- AR (androgen receptor)
- HLA-B (major histocompatibility complex, class I, B)
- TIMP1 (TIMP metallopeptidase inhibitor 1)
- CCR6 (C-C motif chemokine receptor 6)
- PDCD4 (programmed cell death 4)
- CYP2D6 (cytochrome P450 family 2 subfamily D member 6 (gene/pseudogene))
- FCRL4 (Fc receptor like 4)
- IL10 (interleukin 10)
- PTGIS (prostaglandin I2 synthase)
- IL12B (interleukin 12B)
- FCRL5 (Fc receptor like 5)
- KIR2DS5 (killer cell immunoglobulin like receptor, two Ig domains and short cytoplasmic tail 5)
- MMP3 (matrix metallopeptidase 3)
- FCGR2B (Fc gamma receptor IIb)
- CYP1A1 (cytochrome P450 family 1 subfamily A member 1)
- PSMD7 (proteasome 26S subunit, non-ATPase 7)
- SOD2 (superoxide dismutase 2)
- IL1B (interleukin 1 beta)
- JMY (junction mediating and regulatory protein, p53 cofactor)
- MSX2 (msh homeobox 2)
- IL1R1 (interleukin 1 receptor type 1)
- MBL2 (mannose binding lectin 2)
- TXNDC5 (thioredoxin domain containing 5)
- ERAP1 (endoplasmic reticulum aminopeptidase 1)
- CXCL8 (C-X-C motif chemokine ligand 8)
- BMP7 (bone morphogenetic protein 7)
- CD274 (CD274 molecule)
- MIR221 (microRNA 221)
- ERAP2 (endoplasmic reticulum aminopeptidase 2)
- SOST (sclerostin)
- ADIPOQ (adiponectin, C1Q and collagen domain containing)
- FCRL3 (Fc receptor like 3)
- CCL2 (C-C motif chemokine ligand 2)
- HLA-DPA1 (major histocompatibility complex, class II, DP alpha 1)
- TLR9 (toll like receptor 9)
- VIM (vimentin)
- HLA-E (major histocompatibility complex, class I, E)
- IL33 (interleukin 33)
- CD68 (CD68 molecule)
- LTA (lymphotoxin alpha)
- KIR3DS1 (killer cell immunoglobulin like receptor, three Ig domains and short cytoplasmic tail 1)
- LEP (leptin)
- KDM5A (lysine demethylase 5A)
- UTS2 (urotensin 2)
- ORMDL3 (ORMDL sphingolipid biosynthesis regulator 3)
- SNAPC4 (small nuclear RNA activating complex polypeptide 4)
- AHSG (alpha 2-HS glycoprotein)
- TNF (tumor necrosis factor)
- ASPN (asporin)
- IL22 (interleukin 22)
- TNFSF10 (TNF superfamily member 10)
- PSMB9 (proteasome 20S subunit beta 9)
- RETN (resistin)
- CDSN (corneodesmosin)
- HLA-C (major histocompatibility complex, class I, C)
- IGH (immunoglobulin heavy locus)
- SAA1 (serum amyloid A1)
- VEGFA (vascular endothelial growth factor A)
- BMP2 (bone morphogenetic protein 2)
- ALPL (alkaline phosphatase, biomineralization associated)
- KIR2DS1 (killer cell immunoglobulin like receptor, two Ig domains and short cytoplasmic tail 1)
- HAVCR2 (hepatitis A virus cellular receptor 2)
- HMGB1 (high mobility group box 1)
- PADI4 (peptidyl arginine deiminase 4)
- ANKH (ANKH inorganic pyrophosphate transport regulator)
- LAIR2 (leukocyte associated immunoglobulin like receptor 2)
- COL6A1 (collagen type VI alpha 1 chain)
- IL23A (interleukin 23 subunit alpha)
- NOD2 (nucleotide binding oligomerization domain containing 2)
- TLR4 (toll like receptor 4)
- GC (GC vitamin D binding protein)
- NFKBIA (NFKB inhibitor alpha)
- TGFB1 (transforming growth factor beta 1)
- IL6 (interleukin 6)
- RUNX3 (RUNX family transcription factor 3)
- PLXNA2 (plexin A2)
- ACE (angiotensin I converting enzyme)
- MEFV (MEFV innate immunity regulator, pyrin)
- KIR3DL1 (killer cell immunoglobulin like receptor, three Ig domains and long cytoplasmic tail 1)
- CD14 (CD14 molecule)
- BSG (basigin (Ok blood group))
- GHRL (ghrelin and obestatin prepropeptide)
- THBD (thrombomodulin)
- ORAI1 (ORAI calcium release-activated calcium modulator 1)
- CCN2 (cellular communication network factor 2)
- PDCD1 (programmed cell death 1)
- JAK2 (Janus kinase 2)
- PSORS1C1 (psoriasis susceptibility 1 candidate 1)
- CDC42BPB (CDC42 binding protein kinase beta)
- STIM1 (stromal interaction molecule 1)
- LRP5 (LDL receptor related protein 5)
- IL23R (interleukin 23 receptor)
- STAT3 (signal transducer and activator of transcription 3)
- PDCD1LG2 (programmed cell death 1 ligand 2)
- IL18 (interleukin 18)
- CA1 (carbonic anhydrase 1)
- ADA (adenosine deaminase)
- PTPN22 (protein tyrosine phosphatase non-receptor type 22)
- IL33R (interleukin 33 receptor)
- NAMPT (nicotinamide phosphoribosyltransferase)
- TNFRSF6B (TNF receptor superfamily member 6b)
- TNFRSF11B (TNF receptor superfamily member 11b)
- VIP (vasoactive intestinal peptide)
- LEPQTL1 (Leptin, serum levels of)
- IL1RN (interleukin 1 receptor antagonist)
- HLA-DQA1 (major histocompatibility complex, class II, DQ alpha 1)
- SERPINA1 (serpin family A member 1)
- NEWENTRY
- TLR5 (toll like receptor 5)
- KIR3DL2 (killer cell immunoglobulin like receptor, three Ig domains and long cytoplasmic tail 2)
- PPARGC1B (PPARG coactivator 1 beta)
- WNT3A (Wnt family member 3A)
- CRP (C-reactive protein)
- CNOT3 (CCR4-NOT transcription complex subunit 3)
- FOXO1 (forkhead box O1)
- CARD9 (caspase recruitment domain family member 9)
- DKK1 (dickkopf Wnt signaling pathway inhibitor 1)
- IL11 (interleukin 11)
- TNFSF11 (TNF superfamily member 11)
- TNFRSF1B (TNF receptor superfamily member 1B)
- MTHFR (methylenetetrahydrofolate reductase)
- CTLA4 (cytotoxic T-lymphocyte associated protein 4)
- IFNG (interferon gamma)
- MIRLET7I (microRNA let-7i)
- MICA (MHC class I polypeptide-related sequence A)
- PTGER4 (prostaglandin E receptor 4)
- APLN (apelin)
- NOS2 (nitric oxide synthase 2)
